Organism: Homo sapiens
Source: Enrichr library GO Biological Process 2026
Set type: genes annotated to a Gene Ontology biological process
Resource: http://www.geneontology.org/

Genes (277):
AKAP8L, AQR, ARMC7, BCAS2, BUD13, BUD31, C9orf78, CACTIN, CASC3, CBLL1, CD2BP2, CDC40, CDC5L, CDC73, CELF1, CENATAC, CHD8, CIRBP, CIRSR, CLP1, CMTR1, CMTR2, CPSF1, CPSF2, CPSF3,
CPSF4, CPSF6, CPSF7, CRIPT, CRNKL1, CSTF2, CTNNBL1, CWC15, CWC22, CWC25, CWC27, CWF19L1, CWF19L2, DBR1, DDX23, DDX39A, DDX39B, DDX41, DDX46, DDX5, DHX15, DHX16, DHX35, DHX38, DHX40,
DHX8, EFTUD2, EIF4A3, ELAVL4, ERN1, ESS2, FAM32A, FASTKD4, FIP1L1, FRA10AC1, FRG1, GCFC2, GEMIN2, GEMIN5, GEMIN6, GEMIN7, GPATCH1, GPKOW, H2AB1, H2AB2, HNRNPA0, HNRNPA1, HNRNPA1L2, HNRNPA1L3, HNRNPA2B1,
HNRNPA3, HNRNPC, HNRNPF, HNRNPH1, HNRNPH3, HNRNPK, HNRNPM, HNRNPR, HNRNPU, HSPA8, HTATSF1, IK, ISY1, KHDRBS1, KHSRP, KIN, LEO1, LSM1, LSM2, LSM3, LSM4, LSM5, LSM6, LSM7, LSM8,
MAGOH, MAGOHB, MBLAC1, METTL14, METTL16, METTL3, MFAP1, MTPAP, MTREX, MYG1, NCBP1, NCBP2, NCBP2L, NKAP, NONO, NOVA1, NOVA2, NSUN2, NUCLEOLIN, NUDT21, PABPC1, PAF1, PAPOLA, PCIF1, PDCD7,
PHF5A, PLRG1, PNN, PPARGC1A, PPIE, PPIH, PPIL1, PPIL2, PPIL3, PPIL4, PPWD1, PRKACA, PRKRIP1, PRMT9, PRP4K, PRPF18, PRPF19, PRPF3, PRPF31, PRPF38A, PRPF4, PRPF40A, PRPF40B, PRPF6, PRPF8,
PSME3IP1, PTBP1, RALY, RAMAC, RAMACL, RBM10, RBM22, RBM3, RBM41, RBM42, RBM44, RBM48, RBM5, RBM6, RBM8A, RBMX, RBMX2, RBMXL1, RBMXL2, RBMXL3, RBMY1A1, RBMY1B, RBMY1C, RBMY1D, RBMY1E,
RBMY1F, RNF113A, RNF113B, RNGTT, RNMT, RNPC3, RNPS1, RPRD1A, RPRD1B, RPRD2, RSRC1, RTCB, SART1, SART3, SCAF11, SCNM1, SF1, SF3A1, SF3A2, SF3A3, SF3B1, SF3B2, SF3B3, SF3B4, SF3B5,
SF3B6, SFPQ, SLU7, SMU1, SNIP1, SNRNP200, SNRNP25, SNRNP27, SNRNP35, SNRNP40, SNRNP48, SNRNP70, SNRPA, SNRPA1, SNRPB, SNRPB2, SNRPC, SNRPD1, SNRPD2, SNRPD3, SNRPE, SNRPF, SNRPG, SNRPN, SNU13,
SNW1, SON, SRRM1, SRRM2, SRRM4, SRSF1, SRSF10, SRSF11, SRSF2, SRSF4, SRSF5, SRSF7, SRSF9, SYF2, SYMPK, SYNCRIP, TCERG1, TENT2, TENT4B, TFIP11, TRA2A, TRA2B, TRMT10C, TRMT6, TRMT61A,
TRMT61B, TSLIG1, TUT1, TXNL4A, TXNL4B, U2AF1, U2AF1L4, U2AF2, UBL5, USP39, USP49, VIRMA, WBP4, WDR33, WDR70, WDR83, WTAP, XAB2, YJU2, YTHDC1, ZC3H13, ZCCHC8, ZCRB1, ZMAT2, ZMAT5,
ZNF830, ZRSR2

Set: MRNA Processing (GO:0006397)
